Compound: Clomifene citrate
Species: Homo sapiens
Database: DSigDB
Evidence: approved drug, PubChem bioassay activity

Targets (21):
- PLIN5 (perilipin 5): IC50 2.385 uM; IC50 2.466 uM
- APAF1 (apoptotic peptidase activating factor 1)
- MLLT3 (MLLT3 super elongation complex subunit)
- KCNQ1 (potassium voltage-gated channel subfamily Q member 1)
- PPP1CA (protein phosphatase 1 catalytic subunit alpha)
- PLIN1 (perilipin 1): IC50 2.226 uM
- ADRB2 (adrenoceptor beta 2)
- RXRA (retinoid X receptor alpha): Potency 39.8107 uM
- ABHD5 (abhydrolase domain containing 5, lysophosphatidic acid acyltransferase): IC50 2.385 uM; IC50 2.466 uM
- MDM2 (MDM2 proto-oncogene)
- CYP1A2 (cytochrome P450 family 1 subfamily A member 2)
- CYP2D6 (cytochrome P450 family 2 subfamily D member 6 (gene/pseudogene)): Potency 5.0119 uM
- UBE2N (ubiquitin conjugating enzyme E2 N)
- GMNN (geminin DNA replication inhibitor): Potency 5.1735 uM
- MDM4 (MDM4 regulator of p53)
- NR1I2 (nuclear receptor subfamily 1 group I member 2): Potency 8.9125 uM
- DRD3 (dopamine receptor D3)
- IDH1 (isocitrate dehydrogenase (NADP(+)) 1): Potency 4.6109 uM
- HNF4A (hepatocyte nuclear factor 4 alpha)
- TDP1 (tyrosyl-DNA phosphodiesterase 1): Potency 14.581 uM; Potency 23.1093 uM
- NLRP3 (NLR family pyrin domain containing 3)
